BMS-387032
Homo sapiens, Harmonizome dataset DGIdb Drug Targets 2026

Link: https://dgidb.org/results?searchType=drug&searchTerms=BMS-387032
Set type: drug
Association: protein-drug associations by data aggregation and curation
Measurement: association by data aggregation

Genes (15):
CDK9 CDK7 DYRK1B MELK CDK8 TAOK1 GSK3A DYRK1A PRKD3 CDK2 CLK4 CDK5 CDK4 GSK3B CDK1
